GO term: mitochondrial tRNA wobble position uridine thiolation
Species: Homo sapiens
Database: Gene Ontology annotations
Description: The process in which a uridine residue at position 34 in the anticodon of a mitochondrial tRNA is post-transcriptionally thiolated at the C2 position. This process involves transfer of a sulfur from L-cysteine to position C2 by several steps.
Identifier: GO:1990799
Parent terms: is a tRNA wobble position uridine thiolation; is a mitochondrial tRNA wobble uridine modification; is a mitochondrial tRNA thio-modification
Aspect: biological process
Evidence codes: IBA biological aspect of ancestor

Genes annotated directly (1):
- TRMU (tRNA mitochondrial 2-thiouridylase): involved in, IBA
